protein kinase A signaling
Danio rerio, FishEnrichr library Phenotype GeneRIF Predicted zscore

Set type: genes predicted for the term from their co-expression with genes already linked to it

Genes (76):
- diras1a (DIRAS family GTPase 1a)
- drgx (dorsal root ganglia homeobox)
- hoxb1a (homeobox B1a)
- mab21l2 (mab-21-like 2)
- snai1b (snail family zinc finger 1b)
- npas4a (neuronal PAS domain protein 4a)
- kif3a (kinesin family member 3A)
- zmiz2 (zinc finger, MIZ-type containing 2)
- tgfbi (transforming growth factor, beta-induced)
- paics (phosphoribosylaminoimidazole carboxylase, phosphoribosylaminoimidazole succinocarboxamide synthetase)
- pax3b (paired box 3b)
- cnr1 (cannabinoid receptor 1)
- cxcr2 (C-X-C motif chemokine receptor 2)
- hsp70.3 (heat shock cognate 70-kd protein, tandem duplicate 3)
- spry1 (sprouty homolog 1, antagonist of FGF signaling (Drosophila))
- ctnnb1 (catenin beta 1)
- foxo6a (forkhead box O6 a)
- zic3 (zic family member 3 heterotaxy 1 (odd-paired homolog, Drosophila))
- rxfp1 (relaxin family peptide receptor 1)
- lamb1a (laminin subunit beta 1a)
- ifng1r (interferon gamma related)
- zic2a (zic family member 2 (odd-paired homolog, Drosophila), a)
- ndr2 (nodal-related 2)
- calcr (calcitonin receptor)
- fscn1a (fascin actin-bundling protein 1a)
- pcdh15a (protocadherin-related 15a)
- zic4 (zic family member 4)
- asic2 (acid sensing ion channel subunit 2)
- atp1b3a (ATPase Na+/K+ transporting subunit beta 3a)
- arnt2 (aryl hydrocarbon receptor nuclear translocator 2)
- otx2a (orthodenticle homeobox 2a)
- nsfa (N-ethylmaleimide-sensitive factor a)
- zic1 (zic family member 1 (odd-paired homolog, Drosophila))
- msi2b (musashi RNA-binding protein 2b)
- dand5 (DAN domain BMP antagonist family member 5)
- elmo1 (engulfment and cell motility 1 (ced-12 homolog, C. elegans))
- ppm1e (protein phosphatase, Mg2+/Mn2+ dependent, 1E)
- wnt3a (wingless-type MMTV integration site family, member 3A)
- znfl1 (zinc finger-like gene 1)
- hs2st1a (heparan sulfate 2-O-sulfotransferase 1a)
- paqr7b (progestin and adipoQ receptor family member VII, b)
- ccdc28b (coiled-coil domain containing 28B)
- fosab (Fos proto-oncogene, AP-1 transcription factor subunit b)
- lama1 (laminin subunit alpha 1)
- pth4 (parathyroid hormone 4)
- aicda (activation induced cytidine deaminase)
- npas4l (neuronal PAS domain protein 4 like)
- gpr151 (G protein-coupled receptor 151)
- hdac9b (histone deacetylase 9b)
- tnni1a (troponin I type 1a (skeletal, slow))
- nr5a1a (nuclear receptor subfamily 5, group A, member 1a)
- axin2 (axin 2 (conductin, axil))
- mapk8b (mitogen-activated protein kinase 8b)
- slit2 (slit homolog 2 (Drosophila))
- tbx16l (T-box transcription factor 16, like)
- hsp90aa1.2 (heat shock protein 90 alpha family class A member 1, tandem duplicate 2)
- slit1a (slit homolog 1a (Drosophila))
- crim1 (cysteine rich transmembrane BMP regulator 1 (chordin-like))
- greb1 (growth regulating estrogen receptor binding 1)
- tll1 (tolloid-like 1)
- crb2a (crumbs cell polarity complex component 2a)
- frem2b (FRAS1 related extracellular matrix 2b)
- tcf7l2 (transcription factor 7 like 2)
- fgf5 (fibroblast growth factor 5)
- celf2 (cugbp, Elav-like family member 2)
- nkx2.7 (NK2 transcription factor related 7)
- irx1b (iroquois homeobox 1b)
- cers2b (ceramide synthase 2b)
- kcnip3b (potassium voltage-gated channel interacting protein 3b)
- elovl4a (ELOVL fatty acid elongase 4a)
- sema6cb (semaphorin 6Cb)
- sema6a (sema domain, transmembrane domain (TM), and cytoplasmic domain, (semaphorin) 6A)
- alcamb (activated leukocyte cell adhesion molecule b)
- emx3 (empty spiracles homeobox 3)
- otx1 (orthodenticle homeobox 1)
- sim1a (SIM bHLH transcription factor 1a)
